Organism: Caenorhabditis elegans
Source: WormEnrichr library GO Biological Process AutoRIF
Set type: genes linked to the term through PubMed papers that mention both

Genes (78):
- pkc-1 (Protein kinase C;Protein kinase C-like 1B)
- sek-1 (Dual specificity mitogen-activated protein kinase kinase sek-1)
- skn-1 (BZIP domain-containing protein;Protein skinhead-1)
- rab-7 (Ras-related protein Rab-7a)
- eat-2 (Neuronal acetylcholine receptor subunit eat-2)
- C56E6.2 (Ras-related protein Rab-21)
- pgp-1 (Multidrug resistance protein pgp-1)
- ehs-1 (Eps15 (endocytosis protein) Homologous Sequence)
- lin-45 (Raf homolog serine/threonine-protein kinase)
- atfs-1 (Stress activated transcription factor atfs-1)
- unc-2 (Voltage-dependent calcium channel type A subunit alpha-1)
- sep-1 (Separin homolog sep-1)
- tsp-12 (Tetraspanin-12)
- pgp-13 (P-GlycoProtein related)
- exc-4 (Chloride intracellular channel exc-4)
- lbp-3 (Cytosolic fatty-acid binding proteins domain-containing protein;Fatty acid-binding protein homolog 3)
- dyf-18 (Protein kinase domain-containing protein)
- alfa-1 (ALS/FTD Associated gene homolog)
- glb-1 (Globin-like protein)
- nlg-1 (Carboxylesterase type B domain-containing protein;Neuroligin-1)
- cup-5 (Polycystin cation channel PKD1/PKD2 domain-containing protein)
- atad-3 (ATPase family AAA domain-containing protein 3)
- dbl-1 (Protein dbl-1)
- tsp-14 (Tetraspanin-14)
- daf-2 (Insulin-like receptor subunit beta;Protein kinase domain-containing protein;receptor protein-tyrosine kinase)
- clk-1 (NADPH-dependent 3-demethoxyubiquinone 3-hydroxylase, mitochondrial)
- madd-4 (Protein madd-4)
- madd-3 (Protein kinase domain-containing protein;putative dual specificity protein kinase madd-3)
- ced-5 (Dedicator of cytokinesis protein 1)
- ctl-1 (Catalase-2)
- apm-3 (MHD domain-containing protein)
- gck-1 (Germinal center kinase 1;non-specific serine/threonine protein kinase)
- dlk-1 (Mitogen-activated protein kinase kinase kinase dlk-1)
- rab-5 (small monomeric GTPase)
- dyf-5 (Serine/threonine-protein kinase dyf-5)
- pmk-3 (Mitogen-activated protein kinase pmk-3;mitogen-activated protein kinase)
- eva-1 (Protein eva-1;SUEL-type lectin domain-containing protein)
- flcn-1 (Folliculin;Folliculin DENN domain-containing protein;UDENN FLCN/SMCR8-type domain-containing protein)
- maph-1.1 (Microtubule-associated protein homolog maph-1.1)
- ced-2 (Cell death abnormality protein 2;SH3 domain-containing protein)
- pcs-1 (Glutathione gamma-glutamylcysteinyltransferase)
- aak-2 (5'-AMP-activated protein kinase catalytic subunit alpha-2)
- ehbp-1 (EH domain-binding protein 1)
- pkc-3 (Protein kinase C-like 3)
- arf-1 (ADP-ribosylation factor 1-like 2)
- let-60 (Ras protein let-60)
- unc-40 (Netrin receptor unc-40)
- cash-1 (Striatin N-terminal domain-containing protein)
- sod-3 (Superoxide dismutase)
- rab-35 (Ras-related protein Rab-35)
- glo-4 (X-linked retinitis pigmentosa GTPase regulator homolog)
- exl-1 (Chloride intracellular channel exl-1)
- evl-20 (ADP-ribosylation factor-like protein 2)
- glr-1 (Glutamate receptor 1)
- aex-3 (MAP kinase-activating death domain protein)
- hsp-16.2 (Heat shock protein hsp-16.2;SHSP domain-containing protein)
- swip-10 (Metallo-beta-lactamase domain-containing protein 1)
- Y54E10BR.2 (ADP-ribosylation factor-related protein 1)
- mdt-28 (Coiled-coil domain-containing protein mdt-28)
- daf-16 (Forkhead box protein O)
- ced-1 (Cell death abnormality protein 1)
- rab-10 (Ras-related protein Rab-10)
- ccpp-1 (Cytosolic carboxypeptidase 1)
- ttll-11 (Tubulin polyglutamylase ttll-11)
- rme-4 (UDENN domain-containing protein)
- age-1 (Phosphatidylinositol 3-kinase age-1)
- fpn-1.1 (Solute carrier family 40 member)
- pnp-1 (Purine nucleoside phosphorylase)
- dyn-1 (Dynamin)
- glo-3 (Gut granule LOss)
- sek-3 (mitogen-activated protein kinase kinase)
- lig-4 (DNA ligase IV)
- tbc-10 (Rab-GAP TBC domain-containing protein)
- cnnm-5 (Metal transporter cnnm-5)
- syx-4 (Putative syntaxin-4)
- glo-1 (Ras-related protein Rab)
- sup-17 (Disintegrin and metalloproteinase domain-containing protein 10 homolog)
- unc-108 (Ras-related protein Rab-2)

Gene list: peptide transport (GO:0015833)
